Yidc/alb3/oxa1 membrane protein insertase family (OXA1)
Drosophila melanogaster, FlyBase gene groups

Identifier: FBgg0001929

Members (1):
- OXA1L (OXA1L mitochondrial inner membrane protein)
